# muscular dystrophy, limb-girdle, autosomal recessive 23

Organism: Homo sapiens
Source: GenCC gene-disease validity submissions

Genes (1):
- LAMA2 (laminin subunit alpha 2): strong (autosomal recessive, Labcorp Genetics (formerly Invitae)) PMID:22675738 PMID:32904964; supportive (autosomal recessive, Orphanet) PMID:21953594

Identifier: MONDO:0029136
